Organism: Homo sapiens
Source: Harmonizome dataset DisGeNET Gene-Disease Associations
Set type: disease
Association: gene-disease associations curated from genetic association studies
Measurement: genetic association by data aggregation from genome-wide association and other genetic association studies

Genes (14):
BCOR CCND2 CYP19A1 EPC2 EZHIP FABP3 JAZF1 MBTD1 MDM2 MEAF6 PHF1 SFRP4 SUZ12 YWHAE

Gene list: Low Grade Endometrial Stromal Sarcoma
Link: https://www.disgenet.org/browser/0/1/0/C0334486
